# Factor V deficiency

Organism: Homo sapiens
Source: DisGeNET, all sources
Class: Disease or Syndrome

Score 0.1 to 0.3 (3):
F5 LMAN1 MCFD2

Score below 0.1, mostly text-mined (3):
F3, F10, PLG

UMLS: C4317320
